# 20032505-TableS7

Organism: Homo sapiens
Source: Harmonizome dataset GeneSigDB Published Gene Signatures
Set type: PubMedID
Association: gene-PubMedID associations by PubMedID of publication reporting gene signature
Measurement: association by data aggregation

Genes (102):
NUDT5, MLLT3, LTK, DNAJC1, TGFA, PABPC4, BAG2, NFATC4, IFTAP, KHDRBS3, TNFRSF14, PIP4K2C, CARD11, CACNA2D4, MOCS2, LHFPL6, AREG, CACNA2D2, C1QBP, IGF1R, BTBD3, ZNF521, FNBP1L, HOXB9, OCIAD2,
ABHD4, CPNE8, CCNJ, CDHR3, PAK1IP1, SERPINE1, KLF11, DTX3, COL9A1, CSMD1, NADK2, NOP16, CYB5R2, REN, NEK6, NPM3, BMI1, TPD52L2, PLEKHG4B, CFAP92, RPP40, DNTT, SUPT3H, S100A16, CLEC2B,
CDKN2A, PLCB4, IL12RB2, TMF1, SH3PXD2A, COBLL1, PBX3, ADARB1, HOXA4, KLF8, GOLGA8B, ATL1, HOXA5, HOXA2, RAB11FIP4, FAM110C, TFAP2C, HMGA1, SNX30, IGLL5, TBC1D16, DHX33, RUBCNL, MYC, SYNGR1,
SPON2, JAG1, ZBP1, SNORA74A, AHCY, DNAJC5, HOXA3, CNKSR2, TMEM64, TCF4, LINC00173, ADAM23, TNFRSF18, GNG11, TBL1X, SCN3A, JCHAIN, NPM1, IGLL3P, KIF21B, GOLGA8IP, IGLC2, ZNF101, BEST3, ZAP70,
LDHB, RUNX2

Study: PMID:20032505
Link: http://genesigdb.org/genesigdb/signaturedetail.jsp?signatureId=20032505-TableS7
